Cytoplasmic inwards viral transport
Homo sapiens, Human Protein Atlas

Genes (1):
- DYNLT1 (dynein light chain Tctex-type 1)
